Organism: Caenorhabditis elegans
Source: Alliance of Genome Resources curated wild-type expression

Genes expressed here (1):
- lin-29 (C2H2-type domain-containing protein;Zinc finger transcription factor lin-29): (Nematoda Life Stage, immunohistochemistry) PMID:9986728

Structure: B.alappd
post-embryonic cell of pedigree B.alappd
Identifier: WBbt:0007053
Parent terms: is a apoptotic cell; is a post-embryonic cell
